Organism: Mus musculus (genes given as human orthologs)
Source: Harmonizome dataset MPO Gene-Phenotype Associations
Set type: phenotype
Association: gene-phenotype associations from phenotyping studies of knockout mice
Measurement: association by various assays depending on phenotype

Genes (18):
LRP6 WDR19 GLI3 SOX11 TBX10 SATB2 RPL38 NDST1 RPGRIP1L KIF7 RAD23B MYH10 EDNRB ZEB1 WNT9B MKS1 RSPO2 TBC1D32

Gene set: abnormal lip shape
changes in the characteristic contours of the fleshy margins of the mouth (Mammalian Phenotype Ontology, MP_0003771)
Link: http://www.informatics.jax.org/searches/Phat.cgi?id=MP:0003771
